KCNJ10
Homo sapiens, Harmonizome dataset Pathway Commons Protein-Protein Interactions

potassium channel, inwardly rectifying subfamily J, member 10. This gene encodes a member of the inward rectifier-type potassium channel family, characterized by having a greater tendency to allow potassium to flow into, rather than out of, a cell. The encoded protein may form a heterodimer with another potassium channel protein and may be responsible for the potassium buffering action of glial cells in the brain. Mutations in this gene have been associated with seizure susceptibility of common idiopathic generalized epilepsy syndromes. [provided by RefSeq, Jul 2008] (NCBI Entrez Gene Database, 3766)

Link: http://www.ncbi.nlm.nih.gov/gene/3766
Set type: interacting protein
Association: protein-protein associations from low-throughput or high-throughput protein-protein interaction data
Measurement: association by data aggregation

Genes (9):
- IL16 (interleukin 16)
- SNTA1 (syntrophin alpha 1)
- DLG1 (discs large MAGUK scaffold protein 1)
- MAGI1 (membrane associated guanylate kinase, WW and PDZ domain containing 1)
- MLC1 (modulator of VRAC current 1)
- PATJ (PATJ crumbs cell polarity complex component)
- DLG4 (discs large MAGUK scaffold protein 4)
- APP (amyloid beta precursor protein)
- KCNJ16 (potassium inwardly rectifying channel subfamily J member 16)
